Failure To Thrive
Homo sapiens, Harmonizome dataset DisGeNET Gene-Disease Associations

Failure to thrive (FTT) refers to a child whose physical growth is substantially below the norm. (Human Phenotype Ontology, HP_0001508)

Link: https://www.disgenet.org/browser/0/1/0/C0015544
Set type: disease
Association: gene-disease associations curated from genetic association studies
Measurement: genetic association by data aggregation from genome-wide association and other genetic association studies

Genes (823):
TGDS, UFD1, RBM10, IKBKB, LYRM4, SLC17A5, DKC1, PCCB, HBA2, CHRM3, EXOSC8, EXOSC9, ATP6V1E1, RRM2B, GTF2H2, PARN, YWHAG, VPS33B, C5, HCCS, AARS1, ERCC6, RFT1, MKKS, ABCA3,
TMPRSS15, ERCC5, RBCK1, PARS2, EXT2, TGFB1, PHGDH, SCO1, PIGQ, SLC13A5, CLMP, SKIC3, SMARCC2, IL6, HIRA, NDUFB10, ATP8B1, NDP, AIMP1, ZSWIM6, MPDU1, SGO1, COX7B, ABCC8, RNF2,
KMT2D, LPIN2, GNAO1, ACP5, OCLN, SELENON, MYL2, MT-ND5, GLI1, SMOC1, MMUT, PROP1, AGTPBP1, PEX16, SLC4A1, DGAT1, KRT5, SRP54, CSF2, POLR1D, PSMB8, SMAD4, NDUFS4, SLC5A6, OTC,
ABCG2, LMBRD1, TRMT10A, RIPK1, SYNJ1, PPARG, NDUFA10, RFX5, STAT3, GNPTAB, RPS19, FBXL4, HIKESHI, ASNS, ALOX12B, TASP1, AK2, ASXL3, SAR1B, NDUFS8, XPC, HDAC6, STXBP1, PRF1, UBE3B,
EXT1, LIPT1, TMEM70, NDUFAF4, ATP6V0A2, MAP2K1, MT-ND6, MC3R, TRAK1, PNPT1, GALE, PDHA1, TPM2, ACTG1, HIBCH, COX14, KRT14, EEF1A2, DSP, MECP2, ABCD1, NCAPG2, DDOST, MT-ND2, PDX1,
ACSF3, RAD21, COG6, HDAC8, CPS1, PTRH2, ATP7B, TMEM126B, SLC5A1, VPS37A, PNPO, COMT, CIITA, TERT, RBFOX2, FGFR1, NHLRC2, NAGS, PEX19, SLC7A7, ERCC2, OTUD6B, AP3B2, FGFR3, STING1,
TAFAZZIN, SLC25A4, CHD7, FCGR2B, CTNS, XPA, PTDSS1, CSPP1, IGLL1, PRL, CA12, DOLK, MRPS14, BRCA2, NDUFA13, DOCK6, CDKL5, BSCL2, ALDH18A1, AQP2, MTRR, PAX7, COG7, FUCA1, NONO,
ATXN7, PTEN, CNKSR2, CDON, CYCS, EHMT1, TPM3, POMC, CLTC, HNRNPH2, GABRG2, FOXP3, PIGP, ACVR1, NFKB2, ADAT3, LAMB3, REN, PYY, TBR1, BTK, CCDC8, ANTXR2, TXNRD2, COL6A1,
MSMO1, SLC12A1, KRT6A, SEC23B, SSR4, PLEC, TBX4, SLC35G1, NEXMIF, GRIA4, PDE6D, PGF, DPM1, KCNB1, IL7R, PMPCB, DACT1, OTULIN, NDUFB9, IL21, MTFMT, SLC25A13, MICOS13, VIPAS39, VARS2,
SOX9, SLC39A4, OSGEP, NDUFB11, XRCC4, RAP1B, ZFP57, NUP62, MRAP, FAH, PTF1A, FUT8, ST3GAL5, GBA1, ARX, LYRM7, NRXN1, SLC3A1, GATA6, TALDO1, SUGCT, SETBP1, CAV1, RREB1, BANF1,
NLRC4, DYNC2LI1, ELAC2, PLAGL1, SCNN1A, CUL7, YARS2, IL2RG, EIF2B2, DLL4, ZMPSTE24, MVK, SKIC2, LRPPRC, MBL2, KCNA1, GATM, GBE1, CACNA1B, EP300, SLC22A5, GTF2H1, RFXAP, SYNGAP1, B4GALT7,
FAM149B1, KLHL7, PEX13, SCN3A, SDHC, ALG9, TRIM8, ARMC5, PEX10, NDUFAF3, BCAP31, COL6A3, PET100, KIF1B, HIP1, NDUFA9, SCO2, EMG1, JAK3, KCNAB2, GLYCTK, SETD5, RAB3GAP1, NR0B1, ASL,
SFTPB, SZT2, TRIO, UBA5, HSD17B8, WWOX, CAVIN1, SC5D, RYR1, NPPC, ORC4, DESI1, STRA6, TCTN3, RNF13, CD3D, GH1, ATM, NDUFAF6, PLK4, FOXRED1, BRF1, SHOX, PLOD1, HLA-DQB1,
SEC24C, HSD3B7, ASXL1, WNT2B, CIT, NDUFA12, RELB, RTEL1, COL7A1, SLC20A1, ITGB4, NFE2L2, KRAS, NDUFS7, DPYD, AHCY, ORC6, HMGA2, PEX1, EPRS1, NDUFA6, ZIC3, KAT6B, UFC1, TFAM,
NR1H4, PCSK1, NDUFAF5, KIF7, NACC1, KLLN, FAM111A, ASAH1, TIMMDC1, ROBO1, EOGT, MYH7, KCNJ6, AGXT, DCLRE1C, COG1, CASR, HCFC1, GRIN2D, CENPT, EGFR, COL6A2, VPS45, POLR3A, NLRP1,
PEX12, MRPL3, GHRHR, SMC3, MED18, ATP5F1A, PIEZO2, MBTPS2, ECHS1, TWNK, CYP27B1, RAG2, NKX2-1, KCNJ1, PAFAH1B1, RARS2, MYC, ALG8, COA8, CARS2, UROD, AKT1, BRCA1, STT3A, CD79A,
PIK3CA, GPR17, POLG, FARSB, PNP, FGF12, MT-ATP6, HCN1, AGPAT2, PACS1, RING1, HADHA, SCN8A, TRMT5, COX8A, KCNJ11, NDUFB3, NUBPL, NTN1, USP8, HSD11B2, MPI, HBA1, SOX3, TIMM50,
GABRD, MCCC1, CYFIP2, GP1BB, GMNN, TACO1, ERMARD, CAMKMT, BSND, AARS2, HPD, MCCC2, NFIX, AHDC1, PMM2, SNX10, PPM1B, POU1F1, AVPR2, CHRNG, SURF1, BAAT, PRSS1, GALC, DDB2,
HLA-DQA1, G6PC1, GCK, MTRFR, CERS3, TCN2, ERCC1, IGF2, FOS, CYB5A, IL7, LRBA, CD96, IGF1R, BMPR1A, GDF15, DNAJC21, ALG11, GCDH, NELFA, ASS1, NDUFAF1, NECAP1, GTF2H4, TCF3,
KDM6A, SLC19A3, SMPD1, ATP6V1A, ARCN1, NDUFA11, ACD, SUCLA2, ORC1, AUH, DNM1, EFL1, CASK, TCF4, TTN, MGAT2, SCNN1G, ABL1, CREBBP, LAT, HLCS, AMACR, CSH2, SPINK5, TRIT1,
ACADS, MDH2, VDR, OCRL, GNB1, PUS1, MMAB, PYCR1, BCS1L, SARS2, LETM1, LMNA, CLDN16, FGD1, ALB, TJP2, PNPLA1, GYS2, CSH1, UBR1, LIG4, HESX1, SON, KIAA0586, NEUROD2,
KCNJ10, JAG1, SIL1, EVC2, EARS2, COX4I2, PPP1CB, PSMB4, DHCR7, CYP24A1, MSC, MEGF10, NEUROG3, CLCNKA, IGFBP3, SBDS, MAP3K7, HADH, CYP11A1, SLC1A2, WAS, SALL1, MRGPRF, STAR, LRRC8A,
CA2, MAP3K20, IGF1, SERAC1, COX15, LIPA, ACTB, RAI1, COX10, TINF2, PEX2, CNTNAP2, VPS26C, NDUFS3, MARS1, SDHB, ADA, SFTPC, ADK, SLC25A22, ABCB11, PCCA, TWIST2, PEX26, CD79B,
ALPL, CDH23, MT-ND1, COX6B1, CPLX1, EPCAM, NFASC, RAG1, NR4A1, ALAD, CACNA1A, ITGA7, GJA1, SMARCA2, LAMC2, NADK2, ACO2, NDUFA1, CDC45, PNKP, MT-ND3, ALDOB, PEX3, FASTKD2, SNAP29,
RBPJ, COG8, MC2R, SOD1, NUS1, SLC25A24, CYP17A1, POLG2, LARS1, FMR1, NDUFS6, APOB, RERE, ALG12, SLC2A2, NOTCH1, CLCNKB, NOTCH2, ARPC1B, PCGF2, GABRB2, FTO, SLC12A3, POLR1C, SLC10A2,
PRDX1, OFD1, ATPAF2, NDUFV1, ORAI1, DPM2, CDC6, SIK1, GTF2H5, MRPS7, CTBP1, ACOX1, TSHR, ATP6V0A4, HSD17B4, STAG2, EVC, FGFRL1, SDHA, NR3C1, NDUFAF2, ARVCF, PPP3CA, ADAR, ETHE1,
ALOXE3, HRAS, DYNC2I1, MCTP2, NTRK2, ABCA12, TBX1, PKP1, RFXANK, SLC25A3, IL2RB, MMACHC, MYMK, TRMT10C, GNPAT, RET, SLC34A3, G6PC3, BRAF, PEX11B, PIK3R1, NIPAL4, CD19, IARS1, NR3C2,
GPR161, CFTR, PREPL, MTO1, DGUOK, MOGS, NNT, TMEM216, MRC1, AMER1, CASP8, PLP1, LAMA3, CSF3, POFUT1, DNMT3B, WDR20, AKR1D1, MC4R, COXFA4, INS, GPIHBP1, ASCL1, LHX4, ACAD8,
RARB, GTF2H3, FLCN, ACTA1, SLC34A1, MMAA, CPLANE1, NUP214, PEX14, MED17, ELMO2, NGLY1, STAT5B, NDUFS2, NDUFB8, DEGS1, NALCN, SKI, RAP1A, SLC6A8, RPL5, SLC25A15, RIT1, STT3B, STXBP2,
NDUFV2, WDR11, GPT2, NDUFA2, SLC39A13, CTNNB1, LAMA2, MCEE, FBN1, GNAS, NOD2, PLAA, MKRN3, PHOX2B, MYH3, COX20, SCN2A, TCIRG1, MTR, CDT1, PGM3, IGFALS, HACD1, ACTL6B, TMEM165,
PSMB9, SDHD, ERCC4, ARID1B, ARV1, POMP, NIPBL, CYP7B1, NLRP12, TGM1, EBP, SCNN1B, ACAD9, LEMD3, GOT2, SUCLG1, SLC46A1, ALG3, CYP2R1, PRDM16, PAPPA2, NDUFS1, SPINT2, DNM1L, STAMBP,
TCOF1, JMJD1C, TBCE, CYP11B2, DHDDS, SLC26A3, NFU1, SMC1A, KMT2A, PEX5, EPHX1, PYCR2, ARHGAP31, FCGR2A, DHCR24, AGPS, GALT, NSMCE3, ZAP70, BLNK, MRPS2, IGHMBP2, ERCC3, KIAA0753, FLNA,
MPV17, LBR, QARS1, NSD2, SMARCD2, LCK, AP1B1, EPG5, MT-ND4, PEX6, SLC35A2, KCNA2, HADHB, DLD, TTC19, KANSL1, PROKR2, MMADHC, GHR, WDR4, FH, MIPEP, IL21R
